# PD227983

Organism: Homo sapiens
Source: Probes & Drugs

Targets (5):
- HPGD (15-hydroxyprostaglandin dehydrogenase): biochemical pActivity 4.5
- HSD17B10 (hydroxysteroid 17-beta dehydrogenase 10): biochemical pActivity 4.5
- L3MBTL1 (L3MBTL histone methyl-lysine binding protein 1): biochemical pActivity 5.05
- LMNA (lamin A/C): biochemical pActivity 6.15
- RORC (RAR related orphan receptor C): biochemical pActivity 4.45
